BMP signaling pathway involved in heart induction (GO:0003130)
Mus musculus, miEAA, GO Annotations indirect mature

microRNAs (12):
mmu-miR-106b-5p, mmu-miR-129-5p, mmu-miR-17-5p, mmu-miR-1897-5p, mmu-miR-20a-5p, mmu-miR-27a-3p, mmu-miR-362-5p, mmu-miR-378b, mmu-miR-501-5p, mmu-miR-541-5p, mmu-miR-687, mmu-miR-9-5p
